microRNA set: RNF11
Species: Homo sapiens
Database: miEAA, miRTarBase mature

microRNAs (149):
hsa-let-7a-3p, hsa-let-7b-3p, hsa-let-7f-1-3p, hsa-let-7f-2-3p, hsa-miR-105-5p, hsa-miR-1180-5p, hsa-miR-1184, hsa-miR-1185-1-3p, hsa-miR-1185-2-3p, hsa-miR-1202, hsa-miR-1205, hsa-miR-1227-3p, hsa-miR-1245a, hsa-miR-1253, hsa-miR-129-5p, hsa-miR-1297, hsa-miR-1304-3p, hsa-miR-1307-3p, hsa-miR-130a-3p, hsa-miR-130b-3p, hsa-miR-1468-3p, hsa-miR-146a-5p, hsa-miR-147a, hsa-miR-17-3p, hsa-miR-1976,
hsa-miR-199a-5p, hsa-miR-199b-5p, hsa-miR-19a-3p, hsa-miR-19b-3p, hsa-miR-205-3p, hsa-miR-208a-5p, hsa-miR-208b-5p, hsa-miR-21-5p, hsa-miR-2110, hsa-miR-2113, hsa-miR-218-2-3p, hsa-miR-24-3p, hsa-miR-26a-5p, hsa-miR-26b-5p, hsa-miR-300, hsa-miR-301a-3p, hsa-miR-301b-3p, hsa-miR-3158-5p, hsa-miR-3163, hsa-miR-3179, hsa-miR-3202, hsa-miR-340-5p, hsa-miR-3662, hsa-miR-3665, hsa-miR-3666,
hsa-miR-377-5p, hsa-miR-378a-5p, hsa-miR-381-3p, hsa-miR-3972, hsa-miR-4257, hsa-miR-4271, hsa-miR-4284, hsa-miR-4295, hsa-miR-433-5p, hsa-miR-4465, hsa-miR-4477b, hsa-miR-4485-5p, hsa-miR-4496, hsa-miR-4520-5p, hsa-miR-4522, hsa-miR-4524a-3p, hsa-miR-4537, hsa-miR-454-3p, hsa-miR-455-3p, hsa-miR-4638-5p, hsa-miR-4666a-3p, hsa-miR-4671-3p, hsa-miR-4722-3p, hsa-miR-4725-3p, hsa-miR-4729,
hsa-miR-4742-3p, hsa-miR-4747-5p, hsa-miR-4768-3p, hsa-miR-4772-3p, hsa-miR-4789-5p, hsa-miR-4802-3p, hsa-miR-4803, hsa-miR-484, hsa-miR-487a-5p, hsa-miR-487b-5p, hsa-miR-491-5p, hsa-miR-496, hsa-miR-497-3p, hsa-miR-4999-5p, hsa-miR-5010-3p, hsa-miR-5186, hsa-miR-5196-5p, hsa-miR-548aa, hsa-miR-548aj-5p, hsa-miR-548ap-3p, hsa-miR-548as-3p, hsa-miR-548at-3p, hsa-miR-548at-5p, hsa-miR-548aw, hsa-miR-548ay-3p,
hsa-miR-548f-5p, hsa-miR-548g-5p, hsa-miR-548t-3p, hsa-miR-548x-5p, hsa-miR-5696, hsa-miR-579-3p, hsa-miR-584-5p, hsa-miR-590-3p, hsa-miR-6077, hsa-miR-6086, hsa-miR-640, hsa-miR-6499-3p, hsa-miR-6511b-5p, hsa-miR-6513-3p, hsa-miR-6516-5p, hsa-miR-657, hsa-miR-664b-3p, hsa-miR-665, hsa-miR-6715a-3p, hsa-miR-6715b-3p, hsa-miR-6727-3p, hsa-miR-6741-3p, hsa-miR-6747-3p, hsa-miR-6756-5p, hsa-miR-6766-5p,
hsa-miR-6780b-5p, hsa-miR-6783-5p, hsa-miR-6790-3p, hsa-miR-6807-5p, hsa-miR-6811-5p, hsa-miR-6818-5p, hsa-miR-6821-3p, hsa-miR-6840-3p, hsa-miR-6841-3p, hsa-miR-6845-3p, hsa-miR-6854-3p, hsa-miR-6867-5p, hsa-miR-6890-3p, hsa-miR-7-5p, hsa-miR-7114-3p, hsa-miR-7156-3p, hsa-miR-758-5p, hsa-miR-7849-3p, hsa-miR-7853-5p, hsa-miR-7856-5p, hsa-miR-8079, hsa-miR-891b, hsa-miR-92a-2-5p, hsa-miR-98-3p
